# Gnpat

Organism: Mus musculus
Source: miEAA, miRTarBase mature

microRNAs (2):
mmu-miR-30e-5p mmu-miR-34b-5p
